GO term: cyclin-dependent protein serine/threonine kinase regulator activity
Species: Danio rerio
Database: Gene Ontology annotations
Description: Modulates the activity of a cyclin-dependent protein serine/threonine kinase, enzymes of the protein kinase family that are regulated through association with cyclins and other proteins.
Identifier: GO:0016538
Parent terms: is a cyclin-dependent protein kinase regulator activity
Child terms with annotated genes: cyclin-dependent protein serine/threonine kinase inhibitor activity (5); cyclin-dependent protein serine/threonine kinase activator activity (7)
Aspect: molecular function
Evidence codes: IBA biological aspect of ancestor; IEA electronic annotation

Genes annotated directly (2):
- ccnl1b (cyclin L1b): enables, IEA; IBA
- ccnq (cyclin Q): enables, IEA; IBA

Genes annotated directly: enables, IBA (7):
- ccni2 (cyclin I family, member 2)
- ccnjl (cyclin J like)
- ccnf (cyclin F)
- ccnd1 (cyclin D1)
- ccnp (cyclin P)
- ccne1 (cyclin E1)
- ccna1 (cyclin A1)

Genes annotated directly: enables, IEA (6):
- ccnt2a (cyclin T2a)
- ccnk (cyclin K)
- ccnb1l (cyclin B1, like)
- cks2 (CDC28 protein kinase regulatory subunit 2)
- ccnt1 (cyclin T1)
- ccnh (cyclin H)

Further genes annotated to more specific terms (8):
ccnyl1 cdk5r1b cdkn1a cdkn1ba cdkn1cb cdkn2 hexim1 si:dkeyp-92c9.2
